# HP_INCREASED_ENDOMYSIAL_CONNECTIVE_TISSUE

Organism: Homo sapiens
Source: MSigDB 2026.2.Hs, Human Phenotype Ontology

Increased endomysial connective tissue. An increased volume of the endomysium, which is a connective tissue sheath that surrounds each muscle fiber. Together, bundles of muscle fibers form a fasciculus, surrounded by another layer of connective tissue called the perimysium. [PMID:32508678]

Members (42):
- TRIM63 (tripartite motif containing 63)
- COL12A1 (collagen type XII alpha 1 chain)
- ANO5 (anoctamin 5)
- FASTKD5 (FASTK mitochondrial RNA regulator 5)
- COL6A3 (collagen type VI alpha 3 chain)
- ABCD3 (ATP binding cassette subfamily D member 3)
- GIPC1 (GIPC PDZ domain containing family member 1)
- MAP3K20 (mitogen-activated protein kinase kinase kinase 20)
- SGCA (sarcoglycan alpha)
- TNPO3 (transportin 3)
- DTNA (dystrobrevin alpha)
- SELENON (selenoprotein N)
- TOR1AIP1 (torsin 1A interacting protein 1)
- ANXA11 (annexin A11)
- CHKB (choline kinase beta)
- MEGF10 (multiple EGF like domains 10)
- SGCG (sarcoglycan gamma)
- SYNE1 (spectrin repeat containing nuclear envelope protein 1)
- HNRNPA1 (heterogeneous nuclear ribonucleoprotein A1)
- POMGNT1 (protein O-linked mannose N-acetylglucosaminyltransferase 1 (beta 1,2-))
- GUK1 (guanylate kinase 1)
- VRK1 (VRK serine/threonine kinase 1)
- RFC4 (replication factor C subunit 4)
- TTN (titin)
- COL6A2 (collagen type VI alpha 2 chain)
- SNUPN (snurportin 1)
- MLIP (muscular LMNA interacting protein)
- DNM1L (dynamin 1L)
- MYL1 (myosin light chain 1)
- ACTA1 (actin alpha 1, skeletal muscle)
- TRIP4 (thyroid hormone receptor interactor 4)
- MYOT (myotilin)
- LAMA2 (laminin subunit alpha 2)
- PACSIN3 (protein kinase C and casein kinase substrate in neurons 3)
- NOTCH2NLC (notch 2 N-terminal like C)
- HSPB8 (heat shock protein family B (small) member 8)
- COL6A1 (collagen type VI alpha 1 chain)
- SLC12A6 (solute carrier family 12 member 6)
- HMGCR (3-hydroxy-3-methylglutaryl-CoA reductase)
- LARGE1 (LARGE xylosyl- and glucuronyltransferase 1)
- CFL2 (cofilin 2)
- CACNA1S (calcium voltage-gated channel subunit alpha1 S)

Exact source: HP:0100297
